Organism: Homo sapiens
Source: Harmonizome dataset GO Biological Process Annotations 2023
Set type: biological process
Association: gene-biological process associations from curated gene annotations
Measurement: association by literature curation

Genes (7):
- BIRC2 (baculoviral IAP repeat containing 2)
- DDX3X (DEAD-box helicase 3 X-linked)
- NOD2 (nucleotide binding oligomerization domain containing 2)
- PTPN22 (protein tyrosine phosphatase non-receptor type 22)
- UBE2N (ubiquitin conjugating enzyme E2 N)
- UBE2V1 (ubiquitin conjugating enzyme E2 V1)
- UBE2V2 (ubiquitin conjugating enzyme E2 V2)

Gene set: positive regulation of protein K63-linked ubiquitination
Any process that activates or increases the frequency, rate or extent of protein K63-linked ubiquitination. (Gene Ontology, GO_1902523)
Link: http://amigo.geneontology.org/amigo/term/GO_1902523
